Set: Positive Regulation of Cell-Substrate Junction Organization (GO:0150117)
Species: Homo sapiens
Database: Enrichr library GO Biological Process 2026
Set type: genes annotated to a Gene Ontology biological process
Resource: http://www.geneontology.org/

Genes (27):
- RAC1 (Rac family small GTPase 1)
- ABL1 (ABL proto-oncogene 1, non-receptor tyrosine kinase)
- RHOU (ras homolog family member U)
- PPM1F (protein phosphatase, Mg2+/Mn2+ dependent 1F)
- IQSEC1 (IQ motif and Sec7 domain ArfGEF 1)
- SFRP1 (secreted frizzled related protein 1)
- MYOC (myocilin)
- HRG (histidine rich glycoprotein)
- NRP1 (neuropilin 1)
- PTK2 (protein tyrosine kinase 2)
- ANKRD28 (ankyrin repeat domain 28)
- MAP4K4 (mitogen-activated protein kinase kinase kinase kinase 4)
- THY1 (Thy-1 cell surface antigen)
- S100A10 (S100 calcium binding protein A10)
- PAK4 (p21 (RAC1) activated kinase 4)
- COL16A1 (collagen type XVI alpha 1 chain)
- TEK (TEK receptor tyrosine kinase)
- KDR (kinase insert domain receptor)
- ARF6 (ARF GTPase 6)
- PIK3R1 (phosphoinositide-3-kinase regulatory subunit 1)
- MAPRE2 (microtubule associated protein RP/EB family member 2)
- PTPRJ (protein tyrosine phosphatase receptor type J)
- ROCK1 (Rho associated coiled-coil containing protein kinase 1)
- VEGFA (vascular endothelial growth factor A)
- FERMT2 (FERM domain containing kindlin 2)
- TSC1 (TSC complex subunit 1)
- DUSP3 (dual specificity phosphatase 3)
